pseudopodium
Canis lupus familiaris, Gene Ontology annotations

A temporary protrusion or retractile process of a cell, associated with flowing movements of the protoplasm, and serving for locomotion and feeding.

Identifier: GO:0031143
Synonyms: pseudopod; pseudopodial protrusion
Parent terms: is a plasma membrane bounded cell projection
Child terms with annotated genes: pseudopodium membrane (1)
Aspect: cellular component
Evidence codes: IEA electronic annotation

Genes annotated directly: located in, IEA (8):
- ARRB1 (arrestin beta 1)
- CAPN2 (calpain 2)
- F2RL1 (F2R like trypsin receptor 1)
- KLHL41 (kelch like family member 41)
- MAPK1 (mitogen-activated protein kinase 1)
- PLA2G6 (phospholipase A2 group VI)
- RAB25 (RAB25, member RAS oncogene family)
- RAF1 (Raf-1 proto-oncogene, serine/threonine kinase)
